microRNA set: RBM26
Species: Homo sapiens
Database: miEAA, miRTarBase mature

microRNAs (14):
hsa-miR-34a-5p, hsa-miR-616-3p, hsa-miR-130b-5p, hsa-miR-4317, hsa-miR-4753-3p, hsa-miR-3119, hsa-miR-129-5p, hsa-miR-324-3p, hsa-miR-6833-3p, hsa-miR-3140-3p, hsa-miR-374a-5p, hsa-miR-6809-3p, hsa-miR-4768-5p, hsa-miR-627-3p
